microRNA set: GO0000982 rna polymerase ii core promoter proximal region sequence specific dna binding transcription factor activity
Species: Mus musculus
Database: miEAA, miRWalk GO mature

microRNAs (11):
mmu-miR-26a-5p, mmu-miR-425-5p, mmu-miR-9-5p, mmu-miR-142a-3p, mmu-miR-181a-5p, mmu-miR-155-5p, mmu-miR-494-3p, mmu-miR-15a-5p, mmu-miR-19b-3p, mmu-miR-7578, mmu-miR-324-3p
